# positive regulation of nervous system process

Organism: Mus musculus
Source: Gene Ontology annotations
Aspect: biological process
Evidence codes: IMP mutant phenotype

Any process that activates or increases the frequency, rate or extent of a neurophysiological process.

Genes annotated directly (1):
- Fgfbp3 (fibroblast growth factor binding protein 3): involved in, IMP (has input Fos; occurs in orbitofrontal cortex; part of positive regulation of ERK1 and ERK2 cascade) PMID:20851768

Further genes annotated to more specific terms (59):
Abat Atpsckmt C3 Cartpt Cdk18 Chrnb4 Cntnap2 Cst7 Dag1 Dicer1 Egr2 Elovl4 Gba1 Grin2a Grin2b Grm5 Hcrt Hgf Igf1 Igsf9b Il6 Itga2 Itgax Mag Mir23a
Mtnr1b Myrf Ncmap Ngfr Nlgn2 Nlgn3 Nmu Nrdc Nrg1 Ntsr1 Pard3 Pawr Qki Rapgef4 Rims1 Rims2 Rnf10 Rnf220 S100b Sgms1os1 Slc25a12 Smarca4 Sox10 Tac1 Tac4
Tenm4 Tnfrsf1b Tnr Tppp Trf Trpv1 Unc13b Wasf3 Zfp488

Identifier: GO:0031646
Synonyms: positive regulation of neurological process; positive regulation of neurological system process; positive regulation of neurophysiological process; up regulation of neurological process; up-regulation of neurological process; upregulation of neurological process
Parent terms: is a regulation of nervous system process; is a positive regulation of multicellular organismal process
Regulates: positively regulates nervous system process
Child terms with annotated genes: positive regulation of myelination (30); positive regulation of transmission of nerve impulse (11); positive regulation of inhibitory postsynaptic potential (11); positive regulation of sensory perception of pain (7)
